KIF3B
Homo sapiens, miEAA, NPInter mature

microRNAs (8):
hsa-miR-127-3p hsa-miR-181c-3p hsa-miR-224-3p hsa-miR-3163 hsa-miR-324-3p hsa-miR-556-3p hsa-miR-603 hsa-miR-942-5p
